VTX-11E
Homo sapiens, DGIdb

Targets (5):
- AURKA (aurora kinase A): inhibitor; GuideToPharmacology
- BRAF (B-Raf proto-oncogene, serine/threonine kinase): JAX-CKB
- CDK2 (cyclin dependent kinase 2): inhibitor; GuideToPharmacology
- MAP2K1 (mitogen-activated protein kinase kinase 1): JAX-CKB
- MAPK1 (mitogen-activated protein kinase 1): inhibitor; GuideToPharmacology
